# myo-inositol transport

Organism: Caenorhabditis elegans
Source: Gene Ontology annotations
Aspect: biological process
Evidence codes: IBA biological aspect of ancestor

The directed movement of myo-inositol into, out of or within a cell, or between cells, by means of some agent such as a transporter or pore. Myo-inositol is 1,2,3,4,5/4,6-cyclohexanehexol, a growth factor for animals and microorganisms.

Genes annotated directly (3):
- hmit-1.1 (Proton myo-inositol cotransporter hmit-1.1): involved in, IBA
- hmit-1.2 (Proton myo-inositol cotransporter hmit-1.2): involved in, IBA
- hmit-1.3 (Proton myo-inositol cotransporter hmit-1.3): involved in, IBA

Identifier: GO:0015798
Synonyms: vitamin Bh transport
Parent terms: is a organic hydroxy compound transport
